Organism: Homo sapiens
Source: ChIP-Atlas target genes
Method: ChIP-seq peaks within 1 kb of the transcription start site, averaged over public experiments; at most 1,000 genes are listed

Genes ranked by mean peak score (1000):
KDM4A, WDR74, POLDIP3, ANO10, ABHD5, TAF12, ZBTB4, POLR2A, TERF1, PDHX, APIP, TM2D1, TAF8, IFRD2, DNAJB1, TTI2, RNF135, DNAJC25-GNG10, DNAJC25, P4HA1, SIRT4, GTF3C6, BTBD1, FEM1A, APC,
TATDN1, NDUFB9, MPI, ASH1L, SLTM, MMACHC, CCDC163, PALLD, SRSF7, HNRNPAB, ISCU, GOLPH3, MTRFR, C12orf57, DKK1, SAXO1, RRAGA, LOC100287896, LIPT2, TANGO6, KMT5B, RPP21, ZNF621, PAFAH2, CTDP1,
GLUL, TOR1A, DCPS, KANSL2, LSR, GPHRA, ZNF425, ZNF398, USP47, ZNF18, B4GALT1, IMPDH2, H4C15, H4C14, KIF5B, SLC5A6, ATRAID, FOS, PCK2, NRL, CALCOCO1, DUT, VCPIP1, C8orf44-SGK3, SPECC1L,
VAMP1, PSMD8, ZNF225, MKLN1, FBXW11, CDKN1A, CALM1, RPAP2, GLMN, H4C3, EIF2D, C2orf42, PCIF1, OIP5, NUSAP1, FBXL19, GTF2A1, RNF19B, ANKRD39, MAT2A, TIMM44, FAM53C, CDC25C, CTSB, FSCN1,
SLC71A1, TOB1, ALG1, CALR3, C19orf44, MICALL2, MNMIP1, BOD1, BANP, CDC37L1, COX10, AMACR, ZFYVE1, PSMD5, TOR3A, INTS6, VPS37A, CNOT7, PITRM1, CCDC90B, GPHRB, LRCH3, POR, PRKRA, PJVK,
COQ9, CIAPIN1, TUSC1, AP2S1, FBH1, ANKRD16, TTC17, SLC30A5, STK38L, MTHFD2, ZNF326, TANC1, POLR2J3, RPS27, MRPS35, HIKESHI, PTPN2, PRMT2, SLC38A2, PHF12, FKBP9, FAM177A1, DGAT1, MCCC2, PON2,
CCDC80, TMOD3, NCOR1, ADPRS, H4C12, ZNF140, INTS10, JUNB, STK38, TFRC, CLPB, TSNAXIP1, RANBP10, GADD45B, EEF1AKMT4-ECE2, EEF1AKMT4, ALG3, ST3GAL2, MYLIP, POLR3D, CCDC174, TMTC3, CEP290, FLRT3, EIF2AK3,
CXXC1, TMEM242, PPP1R8, PRCC, LUC7L, CEBPB, TRMT11, STOM, MSANTD2, RELT, ZC3H7A, HPS5, GTF2H1, NUDCD1, TXNDC15, ZDHHC4, BTG2, CHMP4B, RPL3, AREG, SELENOT, TMIE, ALS2CL, TMEM115, ACTN4,
PTPN23, TBC1D24, TAF5, PFKFB3, VPS52, RPS18, PYURF, PIGY, MYNN, HEXB, HERC3, GSK3B, ZNF544, RSRP1, MICU2, MAP3K2, CCZ1B, NBPF1, MTRES1, DERA, TUBG2, POLR1F, RRN3, PDIA5, CFAP20DC,
CDKN2B, FER, RPL12, LRSAM1, ZNF444, TOLLIP, NET1, YARS2, ABHD16A, SDF4, B3GALT6, SCFD1, RHBDD2, PTPRK, EEF1AKMT2, NOTCH2NLA, RINT1, MAN2C1, HSPA1L, HSPA1A, PHLDA2, ZCWPW1, MEPCE, INTS9, HMBOX1,
SMG5, TAOK1, STXBP3, ISL1, SIL1, WDFY1, DDX23, ABCC10, PIGF, CYTH2, CRIPT, DNM1L, VIPAS39, TAB1, AHSA1, LRBA, SHPRH, SRSF6, BRMS1, GSTK1, EMB, KLHL11, UBTD1, TERF2IP, MMS19,
KARS1, IARS1, TARS3, GSPT1, THOC3, RAB11A, UBQLN1, INTS5, MED11, ZBED8, CCNL1, UGDH, PSME3, RNF14, PPM1B, B4GALT3, BLTP3B, TANK, XPO5, POLH, TMED4, SPPL2A, NANS, FAM227B, DTWD1,
DNAJA1, APTX, GPN1, CCDC121, C5orf24, RITA1, DDX54, MTCH2, KLHL12, PRADC1, CCT7, CITED2, BZW2, ANKMY2, TRAPPC11, RWDD4, ZBTB9, NPRL2, CYB561D2, NDUFB1, CPSF2, ARL6IP1, TCTA, RHOA, RNF141,
ZBTB37, SPG11, CAPZA2, IER5, UCKL1, PNP, EPC1, SRRM1, DGCR8, H4C11, TSTD3P, KBTBD6, CZIB, FAM219B, TTPAL, MRPS7, GGA3, ALG6, ZC3H6, TCEA2, MESD, VMA12, SYMPK, SACM1L, POLDIP2,
FOXA3, PCMTD1, NDUFAF6, COX18, ASCC1, ANAPC16, SCNM1, LYSMD1, DIP2A, SESN2, PIK3C2A, GFER, ZNF721, PIGG, TTC39B, TEFM, RPL5, DDX6, DDIT3, MRPL24, UBE2J1, TRIP11, CHD2, TOPORS, TZMP1,
GPATCH3, DCAF8, ZDHHC12, UNK, TMEM170A, RNASEH2C, PRPSAP1, TIGAR, KLHL8, SERPINE1, ACAP2, OS9, INTS13, FGFR1OP2, EFNB1, VASN, WASF2, KRT5, PPP1R12B, ATF3, JTB, FAM43A, TEX30, SUMF2, MAK16,
TUBD1, RPS6KB1, H1-2, CHMP4A, CDK8, H4C6, YLPM1, NOB1, CCZ1, TPGS1, ORC5, STK11IP, C1QTNF6, AK3, ZNF286A, GADD45A, ZNFX1, BRMS1L, HSPA5, ATP5MF-PTCD1, ATP5MF, ABCA5, HNRNPA2B1, CBX3, DCBLD2,
ZNF786, PLK2, WASHC4, BBS2, SEC31A, MYC, NFU1, SRA1, SPIDR, UGCG, SMIM10L1, PRH1-TAS2R14, NCEH1, RBM45, PNPLA3, MRPL17, PIGK, FUS, NFKBIZ, YIPF6, PRKN, PACRG, H1-10, CDC73, ZNF354B,
ITGAV, TP53RK, MAPK1IP1L, JPT1, IQCH, AAGAB, LDHA, COPG1, XPA, SENP5, SMARCA4, DBR1, CDC42SE2, SLX1B, SLX1A, SETD9, COMMD1, BOLA2B, BOLA2-SMG1P6, BOLA2, ACSL3, TMEM222, RIOX1, TUBA4B, TUBA4A,
ING1, PTPDC1, ID1, RLF, PHB1, ARL4D, DYRK2, ZSCAN22, UBQLN4, LAMTOR2, HECTD4, SOX7, PYROXD2, DDIT4, TFPT, PRPF31, H2AX, PPRC1, LARS1, TM4SF1, KLHL27, THBS1, GLCE, GARS1, SLC24A1,
ORMDL3, MLKL, INTS14, RNF169, ZFAND5, DPY30, STRAP, SMARCAL1, SDCBP, CDCP1, ATXN7L2, TNFAIP8, PCNX4, VEGFA, TSC22D2, SENP6, SYTL1, CEP43, FAM161B, EHD4, COQ6, RPL15, NKIRAS1, DIAPH3, USP40,
TENT5B, TAF6, MIB2, FBXO22, CNPY4, TM2D3, TSC22D1, GLG1, TRIB1, ZNF56P, SPRYD3, SNRNP70, WASL, UGP2, RPLP2, DHCR24, MTMR2, OAT, RPL28, FADS2, NUDT15, LATS1, VASP, TMX1, HNRNPH1,
ICE1, BCL2L13, YKT6, PLGRKT, ANKRD17, TMEM59, NCAPG, CLN5, WDPCP, UAP1, MDH1, HSPA1B, TRA2B, SIGMAR1, HBS1L, GPX4, XRRA1, SPCS2, SLC20A1, STX6, CUL5, RPS26, PRDX2, ZNF598, PTDSS1,
MTERF3, TMEM50B, PTPRA, NUP133, SQSTM1, RPS3, NDUFAF1, USE1, TEP1, REEP3, NANP, JMJD1C, XKR9, MTMR9, LZTR1, LACTB2, FTL, CMTR2, H3C13, H2BC18, CHCHD5, WDR35, TNPO1, RPL10A, PAFAH1B2,
BOD1L1, PPP1R12A, SUMF1, PDIA3, GPR107, C15orf61, CHKB, CRYBG3, MICOS13, HSD11B1L, RGS2, NDUFB2, TCF4, MRPL20, CRLS1, DGCR6L, SOD2, GEMIN2, FBXO21, DUSP1, NDUFAF3, LAMA3, DALRD3, CCDC107, YAE1,
SLC7A5, ASAH1, TUBGCP5, TMED7-TICAM2, TMED7, ACAD9, RAB3GAP2, HOMER1, FEM1C, BMS1, MTCH1, SRSF2, MTAP, MFSD11, STARD7, COQ8A, AGL, ZBED11, ZNF248, TPI1, TBL2, PDXDC1, NOTCH2NLC, DESI2, PHACTR4,
LNPK, CCDC137, ZFYVE16, TMEM101, RPL37, XRN2, TOMM5, SAP30, USP8, SKA3, MRPL57, RUFY1, SARAF, RPS6, BTG1, ASNSD1, ASDURF, ADPGK, PARL, MIGA2, LUC7L2, KEAP1, CSRNP2, TRMO, MKRN2,
LIMA1, DST, SNAPC3, MGRN1, KRT8, B2M, ASH2L, RPS8, HMGA1, BORCS5, SNX16, PARP2, MARCHF7, DSCC1, LRRC57, HAUS2, PKP1, DSTYK, ZNF112, POLR2C, NUFIP2, TOB2, DNAJC3, NR2C2, USP20,
PPFIBP1, EZR, C9orf78, UBE2L3, STRADA, ACOT7, ZNF622, LETM1, USO1, PEMT, NDUFA12, LOC100421372, LMTK2, HSPA14, CDNF, FAM20B, CTU1, SNX14, NAGK, H4C1, H3C1, NRBP1, IMMP1L, ELP4, ATP13A3,
ADCK5, TYW3, SPNS1, CRYZ, CNTLN, TUBB4B, TRAPPC10, SLC30A6, HM13, NELFB, CC2D1B, ANKLE2, PSMF1, ARIH1, MAN2B2, RPS15, CNN3, USP1, INSIG1, CPEB2, DRG1, CERS6, HEATR5A, ZNF23, ZNF133,
IER3, GTPBP8, TBCCD1, RNF144B, PPP1R2, ZNF2, LIN9, KRCC1, TSC2, NTHL1, HSP90AB1, E4F1, RIMOC1, JUN, CCDC124, ZNF850, SUCO, SKP1, ASNS, TMEM223, TAB2, DYNLT1, AARS2, SF3A1, RBM6,
NDUFV3, ETNK1, CYP20A1, CCDC157, ZDHHC20, NXF1, ERV3-1-ZNF117, ERV3-1, HDAC4, GTF2H4, UNC119, PROCA1, IFTAP, H2BC12, H2AC12, RBMXL1, KYAT3, TRAF6, RCBTB2, RAG1, POLR2D, RNF34, RABIF, ZFP36L1, USP45,
TARBP2, PDE12, ATAD2B, SGF29, MTHFD2L, MSL2, IRF2BP2, ACAT2, ZDHHC3, XPR1, PSMD9, NUP188, NCOA3, HPD, EXOSC7, ENTPD5, DOLK, DCP1B, BBOF1, NCBP3, FUCA2, CLYBL, ATP6V1B2, TRIM25, CBFB,
ZBED4, TYW1, PSMD14, DNAJC10, ALG8, HIPK3, YWHAG, CTNNB1, SPCS3, ZC3HAV1L, PGBD4, EMC7, CNIH4, USP48, TMEM80, GRB2, DEAF1, COMMD6, TMBIM4, UBR2, TPCN1, STIP1, RPLP1, RASA1, DRC10,
ACTR5, ZDHHC14, VPS50, TMEM126A, SRSF10, SRP54, RAB11FIP1, HEPACAM2, THUMPD3, EIF4G2, ARF6, TRNP1, LRCH4, FOCAD, FBXO24, USP4, SOX4, SFN, PLAG1, DYNC1H1, CHCHD7, ANKRD13C, RBM7, RBM25, C11orf71,
TNFSF9, PTPMT1, MLF2, CELF1, TARBP1, RNF13, H3-3B, CLIC4, HSD17B12, EMSY, BMPR2, ZMAT3, PPP1R14B, MOB4, CPD, UBE2Z, PTPN13, CALR, SESN1, CEP57L1, BPGM, TOR2A, GOSR1, EIF3A, CARNMT1,
RELA, BABAM1, HNRNPD, UNC13B, SETX, SCAND1, MKS1, FAABTP, PYGB, MTF2, ING5, CNBP, ATP23, PNPLA6, NLRX1, NGLY1, GADD45GIP1, TRIM7, RPP25L, RAD50, SRSF5, RANBP2, ADAM17, WDR45B, SPTLC1,
RBM34, NEDD8-MDP1, NEDD8, MYO1E, ITFG2, GMPR2, CTDSPL, SFT2D3, EFS, DDX56, B3GALNT2, KLHL7, TMEM138, SLC66A3, NAE1, HTRA2, CYB561A3, STMP1, DCUN1D5, TRIM68, TOMM22, THAP6, MBD1, ANO6, USP42,
TTC23, SLC35B4, POU2F3, LRRC28, CLEC16A, NSUN4, PPP3CC, NOP58, IPO9, GFUS, DIABLO, TIPARP, MAST4, ITSN2, CAVIN3, UQCC4, RAB38, DDX19B, AARS1, UBB, DNAJC30, BUD23, THNSL1, THAP5, POLR3G,
MBLAC2, DNAJB9, APMAP, TMEM216, MMAA, KLHL21, ING4, ARRDC3, AHR, XPC, PRPF4, MOCOS, LSM3, CDC26, SRP68, C19orf12, AGPAT2, THADA, NDUFA6, LSM5, AVL9, ARL15, TMEM175, PPME1, POLK

Factor: INTS12 (integrator complex subunit 12)
